Organism: Homo sapiens
Source: Harmonizome dataset GO Biological Process Annotations 2023
Set type: biological process
Association: gene-biological process associations from curated gene annotations
Measurement: association by literature curation

Genes (19):
- DAZL (deleted in azoospermia like)
- TARDBP (TAR DNA binding protein)
- HNRNPA0 (heterogeneous nuclear ribonucleoprotein A0)
- MAPK14 (mitogen-activated protein kinase 14)
- TIRAP (TIR domain containing adaptor protein)
- DAZ1 (deleted in azoospermia 1)
- ELAVL4 (ELAV like RNA binding protein 4)
- DAZ2 (deleted in azoospermia 2)
- YBX3 (Y-box binding protein 3)
- HNRNPC (heterogeneous nuclear ribonucleoprotein C)
- BOLL (boule RNA binding protein)
- DAZ4 (deleted in azoospermia 4)
- MAPKAPK2 (MAPK activated protein kinase 2)
- DAZ3 (deleted in azoospermia 3)
- ANGEL2 (angel homolog 2)
- MYD88 (MYD88 innate immune signal transduction adaptor)
- ZFP36 (ZFP36 zinc finger CCCH-type)
- ELAVL1 (ELAV like RNA binding protein 1)
- RBM47 (RNA binding motif protein 47)

Gene set: 3'-UTR-mediated mRNA stabilization
An mRNA stabilization process in which one or more RNA-binding proteins associate with the 3'-untranslated region (UTR) of an mRNA. (Gene Ontology, GO_0070935)
Link: http://amigo.geneontology.org/amigo/term/GO_0070935
